Set: intestine smooth muscle contraction
Species: Homo sapiens
Database: Harmonizome dataset GO Biological Process Annotations 2023
Description: A process in which force is generated within smooth muscle tissue, resulting in a change in muscle geometry. This process occurs in the intestine. Force generation involves a chemo-mechanical energy conversion step that is carried out by the actin/myosin complex activity, which generates force through ATP hydrolysis. The intestine is the section of the alimentary canal from the stomach to the anal canal. It includes the large intestine and small intestine. (Gene Ontology, GO_0014827)
Link: http://amigo.geneontology.org/amigo/term/GO_0014827
Set type: biological process
Association: gene-biological process associations from curated gene annotations
Measurement: association by literature curation

Genes (3):
HTR1D, PTGER3, HTR2B
